PMC2752535__F4
Homo sapiens, Harmonizome dataset PFOCR Pathway Figure Associations 2024

Common features of host-Flaviviridae interactions (Pathway Figure Optical Character Recognition, )

Study: PMC2752535
Link: https://pfocr.wikipathways.org/figures/PMC2752535__F4.html
Set type: pathway
Association: protein-pathway associations extracted from figures in published literature
Measurement: association by literature curation

Genes (69):
RIPK2, STAT3, CSNK2A1, SMURF2, FOXA2, CHUK, WDR37, NOX1, KCNK3, CDH10, PPP2R1A, BRF1, TNPO2, RAC1, BCKDHA, AP3S2, NUAK2, HSPA1A, YEATS4, DNAJB1, TRIM62, MT2A, ELAVL1, TBK1, CISH,
MYO3A, NUAK1, RBPMS, ZNF467, CITED2, TEAD3, GSC, PRPF40A, TCOF1, SMAD6, TRRAP, MARK3, NCOA6, HSF1, USP11, TFAP2A, UBE2I, STK3, ZNF148, CYBA, COPB1, GAB1, TOP1, MLXIPL, SKIL,
CDH1, RAF1, ZEB1, TBL3, BCAP31, BCAT1, HIPK3, ZAP70, TEAD1, STIM2, MAP3K14, ADAMTS4, SMURF1, YAP1, RGPD5, DUSP11, UBA52, FLT4, SMAD2
